SRSF6 (Homo sapiens): relations recorded in MSigDB transcription factor motif sets

SRSF6 has its expression controlled by AHR; ATF1; ATP12A; BPTF; CEBPA; CREB1; ELK1; ESRRA; ETS1; FOXA1; FOXF2; GABPB1; GATA1; GFI1; HIF1A; HNF1A; HNF4A; MAZ; MYOG; NFE2L1; NFIL3; NR1H4; NR2F2; NR3C1; PAX3.
SRSF6 has its expression controlled by PAX4; PITX2; POU2F1; PPARA; PPARG; RUNX2; SMAD4; STAT5A; TP53 [PMID 15016801]; VDR.